320 min post first-cleavage Ce
Caenorhabditis elegans, WormBase development annotations

The time period encompassing the 320th minute post first cleavage at 20 Centigrade with respect to Sulston's lineage tree.

Identifier: WBls:0000431
Parent terms: is a occurrent; is a C. elegans life stage occurring during enclosing embryo; part of enclosing embryo Ce

Genes expressed at this stage: WBPaper00040986 (71):
alr-1, ama-1, attf-4, B0310.2, C25D7.10, C50F7.5, cdc-5L, ceh-16, ceh-21, ceh-32, ceh-41, ceh-43, ceh-6, cep-1, cnd-1, dhhc-10, die-1, dpy-31, dsl-1, eef-1A.1, egl-27, egl-5, elt-1, elt-6, eor-1,
F16B12.6, F21D5.9, fkh-4, gadr-1, ges-1, glp-1, lin-11, lin-26, lin-32, lin-39, lsy-27, mab-5, madf-10, mir-57, mnm-2, moe-3, myrf-2, nfyb-1, nhr-171, nhr-23, nhr-25, nhr-49, nhr-68, nhr-69, pal-1,
pbrm-1, pgp-3, pha-4, R144.3, rad-54.L2, rbm-26, saeg-2, sdz-28, sma-9, sup-37, swsn-7, T22C8.3, tbx-11, tbx-8, tbx-9, tlp-1, tps-2, ttx-3, unc-130, vab-7, zip-8
